Organism: Homo sapiens
Source: Harmonizome dataset GeneRIF Biological Term Annotations
Set type: biological term
Association: gene-biological term associations from literature-supported statements describing functions of genes
Measurement: association by literature curation

Genes (79):
ABCA12, ACADM, ACE, ADAMTS13, ADAMTSL2, ADIPOQ, AIRE, ALOX12B, AQP2, AR, AVPR2, CAPN10, CBS, CDHR1, CFTR, CNGA3, CRP, CTLA4, DCLRE1C, DRD2, DSP, EGFR, EVC2, F12, F5,
FBP1, FGFR2, GAN, GCNT2, GNB3, HEXA, HLA-DQB1, HLA-DRB1, HR, HSD17B3, IDDM17, IGF2, IVD, KCNJ11, KCNQ1, KIR3DL1, LDLR, LEP, LOXL1, MAOA, MC2R, MDM2, MEFV, MTHFR, MYH7,
MYO15A, MYO6, MYO7A, NAT2, NF1, NLRP1, NOS3, NPPB, NSUN2, PIK3CA, PJVK, PPARG, PTPN22, RUNX1, SERPING1, SLC6A3, SLC7A9, SMOC2, TCF7L2, TNF, TP53, TPP1, TSHR, TTN, TULP1,
USH1C, USH1G, VWA2, VWF

Gene set: arab
